GOBP_NEGATIVE_REGULATION_OF_MACROAUTOPHAGY
Homo sapiens, MSigDB 2026.2.Hs, GO biological process

negative regulation of macroautophagy

Exact source: GO:0016242

Members (31):
SCFD1, NUPR1, USP36, MTM1, TSC2, CLEC16A, PIK3CA, RUBCN, LRRK2, AKT1, HTRA2, FEZ2, TMEM39A, FBXL4, TSC1, RBX1, SEC22B, PINK1, LYPLA1, TSPO, FEZ1, PHF23, SMCR8, QSOX1, PPTC7,
USP30, EGFR, VPS13C, MTOR, UBQLN4, HDAC6
